Organism: Sus scrofa
Source: Gene Ontology annotations
Aspect: biological process
Evidence codes: IEA electronic annotation; ISS sequence or structural similarity

Genes annotated directly (4):
- EDNRA (endothelin receptor type A): involved in, IEA
- EDN1 (endothelin 1): involved in, IEA
- SOX11 (SRY-box transcription factor 11): involved in, ISS; IEA
- SOX4 (SRY-box transcription factor 4): involved in, ISS; IEA

Further genes annotated to more specific terms (3):
ASCL1, PHOX2B, INSM1

GO term: noradrenergic neuron differentiation
The process in which a relatively unspecialized cell acquires specialized features of an noradrenergic neuron, a neuron that secretes noradrenaline.
Identifier: GO:0003357
Synonyms: norepinephrine secreting neuron differentiation
Parent terms: is a neuron differentiation
Child terms with annotated genes: noradrenergic neuron development (3); noradrenergic neuron fate commitment (1)
